GO term: positive regulation of mitochondrial translation
Species: Rattus norvegicus
Database: Gene Ontology annotations
Description: Any process that activates or increases the frequency, rate or extent of the chemical reactions and pathways resulting in the formation of proteins by the translation of mRNA in a mitochondrion.
Identifier: GO:0070131
Synonyms: positive regulation of mitochondrial protein anabolism; positive regulation of mitochondrial protein biosynthesis; positive regulation of mitochondrial protein formation; positive regulation of mitochondrial protein synthesis
Parent terms: is a positive regulation of translation; is a regulation of mitochondrial translation
Regulates: positively regulates mitochondrial translation
Aspect: biological process
Evidence codes: IBA biological aspect of ancestor; IEA electronic annotation; ISO sequence orthology; ISS sequence or structural similarity

Genes annotated directly (8):
- Cdk5rap1 (CDK5RAP1 mitochondrial tRNA methylthiotransferase): acts upstream of or within, ISO
- Ddx3x (DEAD-box helicase 3, X-linked): involved in, ISO
- Mettl8 (methyltransferase 8, tRNA N3-cytidine): involved in, ISO
- Mief1 (mitochondrial elongation factor 1): involved in, ISO
- Rmnd1 (required for meiotic nuclear division 1 homolog): involved in, IBA; IEA; ISO
- Rpusd4 (RNA pseudouridine synthase D4): involved in, ISS; IEA; ISO
- Taco1 (translational activator of cytochrome c oxidase I): involved in, IBA; IEA; ISO
- Trub2 (TruB pseudouridine synthase family member 2): involved in, ISS; IBA; ISO

Genes annotated directly: involved in, ISS; ISO (4):
- C1qbp (complement C1q binding protein)
- Fastkd3 (FAST kinase domains 3)
- Slc6a6 (solute carrier family 6 member 6)
- Uqcc2 (ubiquinol-cytochrome c reductase complex assembly factor 2)

Genes annotated directly: involved in, IEA; ISO (4):
- Nfat5 (nuclear factor of activated T-cells 5)
- Coa3 (cytochrome C oxidase assembly factor 3)
- Rpusd3 (RNA pseudouridine synthase D3)
- Mpv17l2 (MPV17 mitochondrial inner membrane protein like 2)
